autosomal dominant intellectual developmental disorder 39
Homo sapiens, Alliance of Genome Resources disease annotations

An autosomal dominant intellectual developmental disorder that has material basis in an autosomal dominant heterozygous mutation in the MYT1L gene on chromosome 2p25.3.

Identifier: DOID:0070069
Synonyms: autosomal dominant mental retardation 39; autosomal dominant mental retardation 39, and obesity; autosomal dominant non-syndromic intellectual disability 39; INTELLECTUAL DISABILITY, AUTOSOMAL DOMINANT 39; MRD39; MYT1L-RELATED CONDITION
Parent terms: is a autosomal dominant intellectual developmental disorder
Evidence codes: IAGP association of genotype and phenotype; IEA electronic annotation

Associated genes (1):
- MYT1L (myelin transcription factor 1 like): implicated via orthology, IEA based on Myt1l (Mmu) | implicated, IAGP
